Organism: Homo sapiens
Source: MSigDB 2026.2.Hs, Human Phenotype Ontology

Members (5):
GSN PRPS1 NDC1 SLC22A12 APRT

Gene list: HP_UROLITHIASIS
Urolithiasis. Renal stones are formed within the kidneys, and this is called nephrolithiasis. Urolithiasis is a condition that occurs when these stones exit the renal pelvis and move into the remainder of the urinary collecting system, which includes the ureters, bladder, and urethra. [PMID:32644527]
Exact source: HP:0034368
